# glycolipid biosynthetic process

Organism: Gallus gallus
Source: Gene Ontology annotations
Aspect: biological process
Evidence codes: IBA biological aspect of ancestor; IEA electronic annotation

The chemical reactions and pathways resulting in the formation of glycolipid, a class of 1,2-di-O-acylglycerols joined at oxygen 3 by a glycosidic linkage to a carbohydrate part (usually a mono-, di- or tri-saccharide).

Genes annotated directly (4):
- SCCPDH (saccharopine dehydrogenase (putative)): involved in, IBA
- ST3GAL4 (ST3 beta-galactoside alpha-2,3-sialyltransferase 4): involved in, IBA; IEA
- ST3GAL6 (ST3 beta-galactoside alpha-2,3-sialyltransferase 6): involved in, IBA; IEA
- ST3GAL9 (ST3 beta-galactoside alpha-2,3-sialyltransferase 9): involved in, IBA

Genes annotated directly: involved in, IEA (6):
GAL3ST4, ST3GAL2, GAL3ST2, GBA2, GAL3ST1, LOC107050229

Further genes annotated to more specific terms (41):
ARV1 B4GALT4 B4GALT5 B4GALT6 CWH43 DPM1 DPM2 FA2H KDSR MPPE1 PGAP2 PGAP3 PGAP4 PIGA PIGB PIGC PIGF PIGG PIGH PIGL PIGM PIGN PIGO PIGP PIGQ
PIGU PIGV PIGW PIGX PIGY PIGZ SLC30A5 SPTLC1 ST3GAL3 ST6GALNAC4 ST6GALNAC5 ST6GALNAC6 ST8SIA6 TM9SF2 UGCG UGT8L

Identifier: GO:0009247
Synonyms: glycolipid anabolism; glycolipid biosynthesis; glycolipid formation; glycolipid synthesis
Parent terms: is a glycolipid metabolic process; is a lipid biosynthetic process; is a carbohydrate derivative biosynthetic process
Child terms with annotated genes: GPI anchor biosynthetic process (26); glycosphingolipid biosynthetic process (16); galactolipid biosynthetic process (3); dolichol phosphate mannose biosynthetic process (2)
